Organism: Homo sapiens
Source: Harmonizome dataset DISEASES Text-mining Gene-Disease Association Evidence Scores
Set type: disease
Association: gene-disease associations from automated text-mining of biomedical literature
Measurement: association by text-mining

Genes (10):
- DCC (DCC netrin 1 receptor)
- KITLG (KIT ligand)
- GLI1 (GLI family zinc finger 1)
- PCNA (proliferating cell nuclear antigen)
- SHH (sonic hedgehog signaling molecule)
- KRT20 (keratin 20)
- CHGA (chromogranin A)
- SYP (synaptophysin)
- NCAM1 (neural cell adhesion molecule 1)
- ENO2 (enolase 2)

Gene list: gastric squamous cell carcinoma
